MP:0008810 increased circulating iron level
Mus musculus, Enrichr library MGI Mammalian Phenotype 2017

Set type: genes associated with a phenotype

Genes (32):
Asxl1, Boc, Btbd9, Clpp, Cyb561, Daam1, Ddhd1, Evl, Exoc3l2, Exoc6, Trf, Fnip2, Gmds, Hamp, Hamp2, Hfe, Hjv, Lepr, Ltf, Mapkapk2, Myl4, Nptn, Prkcz, Rhag, RHCE,
Sema3f, Slc1a1, Slc38a10, Slc40a1, Spta1, Sptb, THUMPD3-AS1
